retrograde vesicle-mediated transport, Golgi to endoplasmic reticulum
Saccharomyces cerevisiae S288C, Gene Ontology annotations

The directed movement of substances from the Golgi back to the endoplasmic reticulum, mediated by vesicles bearing specific protein coats such as COPI or COG.

Identifier: GO:0006890
Synonyms: cis-Golgi to rough endoplasmic reticulum transport; cis-Golgi to rough endoplasmic reticulum vesicle-mediated transport; cis-Golgi to rough ER transport; cis-Golgi to rough ER vesicle-mediated transport; retrograde (Golgi to ER) transport; retrograde transport, Golgi to endoplasmic reticulum
Parent terms: is a Golgi vesicle transport
Aspect: biological process
Evidence codes: IBA biological aspect of ancestor; IDA direct assay; IEA electronic annotation; IGI genetic interaction; IMP mutant phenotype; IPI physical interaction; NAS non-traceable author statement

Genes annotated directly (36):
- BET1 (Bet1p): involved in, IDA PMID:9813082
- CEX1 (COPI-interacting protein CEX1): acts upstream of or within, IMP PMID:33753324
- COP1 (coatomer subunit alpha): involved in, IMP PMID:8001155; NAS PMID:8001155; IBA
- DSL1 (Dsl1p): involved in, IGI with SEC20 PMID:11493604; IGI with TIP20 PMID:11493604; IMP PMID:11493604; IMP PMID:11739780; 1 more
- ERD2 (Erd2p): involved in, IMP PMID:7929564; IMP PMID:9405360
- ERV41 (Erv41p): involved in, IMP PMID:25583996; IDA PMID:40327065; IBA
- ERV46 (retrograde cargo receptor ERV46): involved in, IMP PMID:25583996; IDA PMID:40327065; IBA
- GCS1 (GTPase-activating protein GCS1): involved in, IDA PMID:9927415; IMP PMID:9927415
- GEA1 (Arf family guanine nucleotide exchange factor GEA1): involved in, IGI with GEA2 PMID:11294905; IBA; IEA
- GEA2 (Arf family guanine nucleotide exchange factor GEA2): involved in, IGI with SEC21 PMID:11294905; IBA; IEA
- GET1 (GET complex subunit GET1): involved in, IDA PMID:16269340; IGI with ERD2 PMID:16269340; IMP PMID:16269340
- GET2 (GET complex subunit GET2): involved in, IDA PMID:16269340; IGI with ERD2 PMID:16269340; IMP PMID:16269340
- GET3 (guanine nucleotide exchange factor GET3): involved in, IDA PMID:16269340; IGI with ERD2 PMID:16269340; IMP PMID:16269340
- GLO3 (ADP-ribosylation factor GTPase-activating protein): involved in, IDA PMID:9927415; IMP PMID:9927415
- MST27 (DUP240 family protein MST27): involved in, IGI with SEC21 PMID:12925749
- NEO1 (aminophospholipid-translocating P4-type ATPase NEO1): involved in, IMP PMID:12960419; IBA
- RER1 (protein retrieval receptor): involved in, IDA PMID:11238450; IMP PMID:11238450; IBA
- RET2 (coatomer subunit delta): involved in, NAS PMID:8001155; IMP PMID:8617224; IEA; IBA
- RET3 (coatomer subunit zeta): involved in, NAS PMID:8001155; IMP PMID:8617224; IEA; IBA
- SEC20 (Sec20p): involved in, IMP PMID:8612273; NAS PMID:9214619; IEA; IBA
- SEC21 (coatomer subunit gamma): involved in, IMP PMID:8001155; NAS PMID:8001155; IBA
- SEC22 (SNAP receptor SEC22): involved in, NAS PMID:9214619; IMP PMID:9813082; IEA; IBA
- SEC26 (coatomer subunit beta): involved in, NAS PMID:8001155
- SEC27 (coatomer subunit beta'): involved in, IMP PMID:8001155; NAS PMID:8001155; IBA
- SEC28 (coatomer subunit epsilon): involved in, NAS PMID:8001155; IDA PMID:9463377; IEA; IBA
- SEC39 (Sec39p): involved in, IGI with SLY1 PMID:15958492; IGI with DSL1 PMID:15958492; IPI with DSL1 PMID:15958492; IDA PMID:21550981; 1 more
- SLY1 (syntaxin-binding protein): involved in, IMP PMID:15958490; IBA
- TIP20 (Tip20p): involved in, IDA PMID:21550981; IMP PMID:9639310; IEA; IBA
- TRX1 (thioredoxin TRX1): involved in, IDA PMID:9813082; IEA
- TRX2 (thioredoxin TRX2): involved in, IDA PMID:9813082; IEA
- UFE1 (Ufe1p): involved in, IMP PMID:8612273; NAS PMID:9214619; IBA
- USE1 (SNAP receptor USE1): involved in, IMP PMID:12853481; IMP PMID:12893879; NAS PMID:9214619; IBA
- VPS74 (Vps74p): involved in, IMP PMID:18635803
- YOL107W (uncharacterized protein): involved in, IEA; IBA
- YPT1 (Rab family GTPase YPT1): involved in, IGI with SLY1 PMID:18388317; IMP PMID:18388317
- YPT6 (Rab family GTPase YPT6): involved in, IGI with RET2 PMID:12401784; IGI with COP1 PMID:12401784; IMP PMID:12401784; IBA

Complexes and other annotated entities (4):
- ERV41-ERV46 retrograde receptor complex: involved in, IMP PMID:25583996
- COPI vesicle coat complex: involved in, NAS PMID:8001155
- Endoplasmic reticulum snare complex UFE1-USE1-SEC20-SEC22: involved in, NAS PMID:9214619
- Dsl1 tethering complex: involved in, IDA PMID:21550981
